STK17B (Homo sapiens): relations recorded in curated interaction databases

STK17B interacts with ADD1 (IntAct/BioGRID) [PMID 32707033]; AFMID (BioGRID) [PMID 26186194]; APP (BioGRID) [PMID 21832049]; ARK2N (BioGRID) [PMID 36736316]; ATXN2L (IntAct/BioGRID) [PMID 26496610]; AVPR2 (BioGRID) [PMID 33961781]; BCLAF1 (BioGRID) [PMID 36736316]; BUB3 (BioGRID) [PMID 36736316]; C19orf38 (BioGRID) [PMID 33961781]; CAMK1D (IntAct/BioGRID) [PMID 32707033]; CD80 (BioGRID) [PMID 33961781]; CEP170 (BioGRID) [PMID 36736316]; CHP1 (HPRD) [PMID 11481038]; CHRM4 (IntAct/BioGRID) [PMID 28514442, 33961781]; CHSY3 (IntAct/BioGRID) [PMID 28514442]; COMTD1 (BioGRID) [PMID 33961781]; DCAF7 (BioGRID) [PMID 36736316]; DDX41 (BioGRID) [PMID 36736316]; EIF3D (BioGRID) [PMID 36736316]; EIF3K (BioGRID) [PMID 36736316]; EPHA1 (IntAct/BioGRID) [PMID 28514442, 33961781]; FAF2 (IntAct/BioGRID) [PMID 26496610]; FAM174A (BioGRID) [PMID 33961781]; FAXC (BioGRID) [PMID 33961781]; FBRS (BioGRID) [PMID 36736316].
STK17B interacts with FPR1 (BioGRID) [PMID 33961781]; GNL1 (BioGRID) [PMID 36736316]; GPATCH2 (BioGRID) [PMID 36736316]; GPATCH2L (BioGRID) [PMID 36736316]; GPR17 (BioGRID) [PMID 33961781]; H2AC20 (IntAct/BioGRID) [PMID 32707033]; H2AZ1 (IntAct/BioGRID) [PMID 32707033]; HCST (BioGRID) [PMID 33961781]; HDGFL2 (BioGRID) [PMID 36736316]; IGHM (BioGRID) [PMID 33961781]; KCNIP2 (IntAct/BioGRID) [PMID 26186194, 28514442, 33961781]; LAMP1 (IntAct/BioGRID) [PMID 28514442, 33961781]; LPAR6 (IntAct/BioGRID) [PMID 26186194, 28514442]; MAX (BIND) [PMID 12808131]; MDN1 (IntAct/BioGRID) [PMID 26496610]; MLNR (BioGRID) [PMID 33961781]; NKAPD1 (BioGRID) [PMID 36736316]; NOLC1 (BioGRID) [PMID 36736316]; P2RX5 (IntAct/BioGRID) [PMID 28514442, 33961781]; PRPF31 (BioGRID) [PMID 36736316]; PSMD6 (BioGRID) [PMID 36736316]; REV3L (IntAct/BioGRID) [PMID 26496610]; RNF2 (BioGRID) [PMID 36736316]; RPS24 (IntAct/BioGRID) [PMID 21988832]; RPS27A (BioGRID) [PMID 33961781].
STK17B interacts with SCAMP3 (IntAct/BioGRID) [PMID 26496610]; SDAD1 (BioGRID) [PMID 36736316]; SLC2A1 (IntAct/BioGRID) [PMID 26496610]; TACSTD2 (BioGRID) [PMID 33961781]; TAF1 (BIND) [PMID 12808131]; TMEM30A (IntAct/BioGRID) [PMID 26186194, 28514442]; TOX4 (IntAct/BioGRID) [PMID 26496610]; TPM2 (IntAct/BioGRID) [PMID 28514442]; TRIB1 (IntAct/BioGRID) [PMID 26496610]; UBA52 (BioGRID) [PMID 33961781]; UBAC2 (IntAct/BioGRID) [PMID 26496610]; UBB (BioGRID) [PMID 33961781]; UBC (BioGRID) [PMID 33961781]; WBP11 (IntAct/BioGRID) [PMID 26496610].